# Kinetoplastid

Organism: Homo sapiens
Source: Enrichr library Jensen TISSUES
Set type: genes or proteins expressed in a tissue or cell type
Resource: http://tissues.jensenlab.org/

Genes (51):
- 18S
- 5S
- ARL1 (ARF like GTPase 1)
- CAPSL (calcyphosine like)
- CDKL2 (cyclin dependent kinase like 2)
- CHCHD4 (coiled-coil-helix-coiled-coil-helix domain containing 4)
- CTXN1 (cortexin 1)
- DHX8 (DEAH-box helicase 8)
- EEFSEC (eukaryotic elongation factor, selenocysteine-tRNA specific)
- LMLN (leishmanolysin like peptidase)
- METTL6 (methyltransferase 6, tRNA N3-cytidine)
- MT-ATP6 (mitochondrially encoded ATP synthase 6)
- MT-CO2 (mitochondrially encoded cytochrome c oxidase II)
- MT-CO3 (mitochondrially encoded cytochrome c oxidase III)
- MT-CYB (mitochondrially encoded cytochrome b)
- MT-ND5 (mitochondrially encoded NADH dehydrogenase 5)
- MTPAP (mitochondrial poly(A) polymerase)
- NDUFA11 (NADH:ubiquinone oxidoreductase subunit A11)
- NFS1 (NFS1 cysteine desulfurase)
- PEX11A (peroxisomal biogenesis factor 11 alpha)
- PEX2 (peroxisomal biogenesis factor 2)
- PLEKHO1 (pleckstrin homology domain containing O1)
- POLA1 (DNA polymerase alpha 1, catalytic subunit)
- PPEF1 (protein phosphatase with EF-hand domain 1)
- PRMT5 (protein arginine methyltransferase 5)
- PSTK (phosphoseryl-tRNA kinase)
- PXMP4 (peroxisomal membrane protein 4)
- RIC1 (RIC1 partner of RAB6A GEF complex)
- RIC8A (RIC8 guanine nucleotide exchange factor A)
- RPS12 (ribosomal protein S12)
- SEPHS1 (selenophosphate synthetase 1)
- SEPSECS (Sep (O-phosphoserine) tRNA:Sec (selenocysteine) tRNA synthase)
- SF3B2 (splicing factor 3b subunit 2)
- SF3B5 (splicing factor 3b subunit 5)
- SNAPC3 (small nuclear RNA activating complex polypeptide 3)
- TCN2 (transcobalamin 2)
- TIMM17A (translocase of inner mitochondrial membrane 17A)
- TIMMDC1 (translocase of inner mitochondrial membrane domain containing 1)
- TMEM135 (transmembrane protein 135)
- TOP1 (DNA topoisomerase I)
- TOP3B (DNA topoisomerase III beta)
- TRIM54 (tripartite motif containing 54)
- TRNAU1AP (tRNA selenocysteine 1 associated protein 1)
- TRU-TCA1
- TTLL12 (tubulin tyrosine ligase like 12)
- TUBD1 (tubulin delta 1)
- TUT1 (terminal uridylyl transferase 1, U6 snRNA-specific)
- TYW1 (tRNA-yW synthesizing protein 1 homolog)
- VSX2 (visual system homeobox 2)
- XPNPEP3 (X-prolyl aminopeptidase 3)
- ZNF692 (zinc finger protein 692)
